Organism: Saccharomyces cerevisiae S288C
Source: Gene Ontology annotations
Aspect: biological process
Evidence codes: IDA direct assay

Genes annotated directly (1):
- TAT2: involved in, IDA PMID:10654085

Further genes annotated to more specific terms (9):
- AVT1 (Avt1p)
- AVT3 (Avt3p)
- AVT4 (Avt4p)
- AVT5
- AVT6 (aspartate/glutamate transporter)
- AVT7 (Avt7p)
- HIP1 (histidine permease)
- RTC2
- TAT1

GO term: aromatic amino acid transport
The directed movement of aromatic amino acids, amino acids with aromatic ring, into, out of or within a cell, or between cells, by means of some agent such as a transporter or pore.
Identifier: GO:0015801
Parent terms: is a carboxylic acid transport; is a nitrogen compound transport
Child terms with annotated genes: tryptophan transport (2); tyrosine transport (7); L-histidine transmembrane transport (6); L-histidine transport (2)
